GO term: potassium ion transport
Species: Schizosaccharomyces pombe
Database: Gene Ontology annotations
Description: The directed movement of potassium ions (K+) into, out of or within a cell, or between cells, by means of some agent such as a transporter or pore.
Identifier: GO:0006813
Synonyms: cellular potassium ion transport
Parent terms: is a metal ion transport
Child terms with annotated genes: potassium ion transmembrane transport (9)
Aspect: biological process
Evidence codes: IBA biological aspect of ancestor; IEA electronic annotation

Genes annotated directly (3):
- cta3 (P-type calcium transport ATPase Cta3): involved in, IBA
- osr2 (potassium channel subunit): involved in, IEA
- SPOM_SPAC23H3.12C (hydrogen/potassium transport protein): involved in, IBA

Further genes annotated to more specific terms (6):
- kha1 (potassium ion/proton antiporter Kha1)
- SPOM_SPAC15A10.06 (CPA1 sodium ion/proton antiporter)
- SPOM_SPAC977.14C (aldo-keto reductase family protein)
- trk1 (plasma membrane potassium ion transmembrane transporter Trk1)
- trk2 (plasma membrane potassium ion transmembrane transporter Trk2)
- vhc1 (vacuolar membrane cation-chloride cotransporter Vhc1)
